GO term: clathrin complex
Species: Candida albicans SC5314
Database: Gene Ontology annotations
Description: A protein complex that consists of three clathrin heavy chains and three clathrin light chains, organized into a symmetrical three-legged structure called a triskelion. In clathrin-coated vesicles clathrin is the main component of the coat and forms a polymeric mechanical scaffold on the vesicle surface.
Identifier: GO:0071439
Synonyms: clathrin triskelion
Parent terms: is a membrane protein complex; part of clathrin coat
Aspect: cellular component
Evidence codes: IBA biological aspect of ancestor; IEA electronic annotation

Genes annotated directly (1):
- CHC1 (clathrin heavy chain): part of, IEA; IBA
